abnormal foot pigmentation
Mus musculus, Mouse Genome Informatics, Mammalian Phenotype annotations of single-gene genotypes

anomaly in the coloration of the foot due to changes in the amount, shape, or distribution of cells producing pigment

Identifier: MP:0009379
Parent terms: is a abnormal skin pigmentation
Child terms with annotated genes: decreased foot pigmentation (8); increased foot pigmentation (34)

Genes whose perturbation gives this phenotype (19):
- Ap3b1 (adaptor-related protein complex 3, beta 1 subunit): Ap3b1<pe-16J>/Ap3b1<pe-16J>; Ap3b1<m1Btlr>/Ap3b1<m1Btlr>
- Gena172: Gena172/Gena172<+>
- Bswt (belly spot with white toes): Bswt/Bswt<+> PMID:18629060
- Myo5a (myosin VA): Myo5a<d-nBtlr>/Myo5a<d-nBtlr>; Myo5a<d-n2Btlr>/Myo5a<d-n2Btlr>
- gdn (golden): gdn/gdn PMID:3164745
- dj: dj/dj
- Ednrb (endothelin receptor type B): Ednrb<s>/Ednrb<s>
- Mhdasco7: Mhdasco7/Mhdasco7<+>
- Tmgc21: Tmgc21/Tmgc21; Tmgc21/Tmgc21<+>
- Hps5 (HPS5, biogenesis of lysosomal organelles complex 2 subunit 2): Hps5<ru2-Btlr>/Hps5<ru2-Btlr>
- Cbl (Cbl proto-oncogene): Cbl<tm2Wlan>/Cbl<tm2Wlan> PMID:16211006; Cbl<tm1Ddlb>/Cbl<tm2Wlan> PMID:16211006
- Mcoln3 (mucolipin 3): Mcoln3<Va-J>/Mcoln3<+> PMID:4557539
- Mitf (melanogenesis associated transcription factor): Mitf<Mi-H>/Mitf<+> PMID:11929848; Mitf<Mi-wh>/Mitf<+> PMID:18902556; Mitf<mi-enu122>/Mitf<mi-enu122> PMID:9501313; 1 more
- Gena26: Gena26/Gena26<+>
- Kit (Kit proto-oncogene receptor tyrosine kinase): Kit<tm1Bsm>/Kit<+> PMID:10716931
- Kitl (kit ligand): Kitl<Sl-21J>/Kitl<+>; Kitl<Sl-22J>/Kitl<+>; Kitl<Sl-10H>/Kitl<+>; 1 more
- Cal7: Cal7/Cal7<+>
- oda: oda/oda
- Lyst (lysosomal trafficking regulator): Lyst<bg-Btlr>/Lyst<bg-Btlr>

Further genes annotated to more specific terms (40):
- Dfp2 (dark foot pads 2)
- Dkf
- Egfr (epidermal growth factor receptor)
- Gena100
- Gena176
- Gna11 (guanine nucleotide binding protein, alpha 11)
- Gnaq (guanine nucleotide binding protein, alpha q polypeptide)
- Krt2 (keratin 2)
- Krt76 (keratin 76)
- Mdm2 (MDM2 proto-oncogene)
- Mdm4 (MDM4 regulator of p53)
- Mhdadsk6
- Mhdadsk8
- Mut1139
- Mut1679
- Mut495
- Mut607
- Mysm1 (myb-like, SWIRM and MPN domains 1)
- Nf1 (neurofibromin 1)
- Rack1 (receptor for activated C kinase 1)
- Rad50 (RAD50 double strand break repair protein)
- Rgsc150
- Rgsc183
- Rgsc194
- Rgsc207
- Rgsc372
- Rgsc45
- Rgsc515
- Rgsc526
- Rgsc63
- Rgsc715
- Rpl27a (ribosomal protein L27A)
- Rps12 (ribosomal protein S12)
- Rps19 (ribosomal protein S19)
- Rps20 (ribosomal protein S20)
- Skc39
- Sox10 (SRY (sex determining region Y)-box 10)
- Tas6
- Trp53 (transformation related protein 53)
- Vangl1 (VANGL planar cell polarity 1)
